Organism: Nakaseomyces glabratus CBS 138
Source: Gene Ontology annotations
Aspect: biological process
Evidence codes: IEA electronic annotation

Genes annotated directly (1):
- CAGL0M05621g: acts upstream of or within, IEA

GO term: mannosyl-inositol phosphorylceramide biosynthetic process
The chemical reactions and pathways resulting in the formation of mannosyl-inositol phosphorylceramide, any lipid with a phosphodiester bridge between an inositol residue and the ceramide group which contains a phosphoryl (-P(O)=) groups and a mannose derivative.
Identifier: GO:0051999
Synonyms: mannose inositol phosphoceramide biosynthetic process; mannose-inositol-P-ceramide (MIPC) biosynthetic process; mannosyl-inositol phosphorylceramide anabolism; mannosyl-inositol phosphorylceramide biosynthesis; mannosyl-inositol phosphorylceramide formation; mannosyl-inositol phosphorylceramide synthesis
Parent terms: is a mannosyl-inositol phosphorylceramide metabolic process; is a glycosphingolipid biosynthetic process; is a phospholipid biosynthetic process
